Organism: Homo sapiens
Source: DisGeNET, curated associations
Class: Cell Component

Associated genes (26):
- APEX1 (apurinic/apyrimidinic endodeoxyribonuclease 1): score 0.30; CTD; 1 papers
- CDKN2A (cyclin dependent kinase inhibitor 2A): score 0.30; CTD; 1 papers
- CYP1A1 (cytochrome P450 family 1 subfamily A member 1): score 0.30; CTD; 1 papers
- CYP2E1 (cytochrome P450 family 2 subfamily E member 1): score 0.30; CTD; 1 papers
- EPHX1 (epoxide hydrolase 1): score 0.30; CTD; 1 papers
- EPO (erythropoietin): score 0.30; CTD; 1 papers
- ERCC4 (ERCC excision repair 4, endonuclease catalytic subunit): score 0.30; CTD; 2 papers
- GSTM1 (glutathione S-transferase mu 1): score 0.30; CTD; 1 papers
- GSTT1 (glutathione S-transferase theta 1): score 0.30; CTD; 1 papers
- H2AX (H2A.X variant histone): score 0.30; CTD; 1 papers
- HIF1A (hypoxia inducible factor 1 subunit alpha): score 0.30; CTD; 1 papers
- INS (insulin): score 0.30; CTD; 2 papers
- MGMT (O-6-methylguanine-DNA methyltransferase): score 0.30; CTD; 1 papers
- NFE2L2 (NFE2 like bZIP transcription factor 2): score 0.30; CTD; 1 papers
- PON1 (paraoxonase 1): score 0.30; CTD; 1 papers
- PPP2R2A (protein phosphatase 2 regulatory subunit Balpha): score 0.30; CTD; 1 papers
- PPP2R5C (protein phosphatase 2 regulatory subunit B'gamma): score 0.30; CTD; 1 papers
- PPP2R5E (protein phosphatase 2 regulatory subunit B'epsilon): score 0.30; CTD; 1 papers
- RAD51 (RAD51 recombinase): score 0.30; CTD; 1 papers
- SLC6A3 (solute carrier family 6 member 3): score 0.30; CTD; 1 papers
- XPA (XPA, DNA damage recognition and repair factor): score 0.30; CTD; 2 papers
- XPC (XPC complex subunit, DNA damage recognition and repair factor): score 0.30; CTD; 1 papers
- XRCC1 (X-ray repair cross complementing 1): score 0.30; CTD; 2 papers
- RASSF1 (Ras association domain family member 1): score 0.30; CTD; 1 papers
- POLK (DNA polymerase kappa): score 0.30; CTD; 1 papers
- LNCRI (lncRNA radiation induced regulator of PLK1 and RAD51): score 0.30; CTD; 1 papers

Disease: Micronuclei, Chromosome-Defective
UMLS: C1449861
